# ubiquinone biosynthetic process (GO:0006744)

Organism: Saccharomyces cerevisiae
Source: YeastEnrichr library GO Biological Process 2018
Set type: genes annotated to a Gene Ontology biological process

Genes (14):
YAH1 COQ10 HFD1 COQ6 COQ5 CAT5 COQ8 COQ4 COQ9 COQ11 COQ3 ARH1 COQ1 COQ2
